vestibular receptor cell stereocilium organization (GO:0060121)
Homo sapiens, miEAA, GO Annotations indirect mature

microRNAs (30):
hsa-miR-20a-5p, hsa-miR-377-3p, hsa-miR-106b-5p, hsa-miR-20b-5p, hsa-miR-153-5p, hsa-miR-5003-5p, hsa-miR-548ah-5p, hsa-miR-3609, hsa-miR-26b-5p, hsa-miR-155-5p, hsa-miR-4684-3p, hsa-miR-4709-5p, hsa-miR-1-3p, hsa-miR-519d-3p, hsa-miR-17-5p, hsa-miR-106a-5p, hsa-miR-320a-3p, hsa-miR-93-5p, hsa-miR-144-3p, hsa-miR-142-5p, hsa-miR-4796-3p, hsa-miR-186-5p, hsa-miR-1178-3p, hsa-miR-137-3p, hsa-miR-744-3p,
hsa-miR-526b-3p, hsa-miR-216b-3p, hsa-miR-16-1-3p, hsa-miR-577, hsa-miR-5590-3p
